Organism: Homo sapiens
Source: miEAA, miRPathDB Reactome mature

microRNAs (1):
- hsa-miR-323b-3p

microRNA set: Nucleobase catabolism
